Organism: Mus musculus (genes given as human orthologs)
Source: Harmonizome dataset MPO Gene-Phenotype Associations
Set type: phenotype
Association: gene-phenotype associations from phenotyping studies of knockout mice
Measurement: association by various assays depending on phenotype

Genes (30):
- ZBTB1 (zinc finger and BTB domain containing 1)
- BLNK (B cell linker)
- MTOR (mechanistic target of rapamycin kinase)
- ST6GAL1 (ST6 beta-galactoside alpha-2,6-sialyltransferase 1)
- NPY1R (neuropeptide Y receptor Y1)
- TNFSF13B (TNF superfamily member 13b)
- ATP11C (ATPase phospholipid transporting 11C (ATP11C blood group))
- CD79B (CD79b molecule)
- BCL3 (BCL3 transcription coactivator)
- SH2D1A (SH2 domain containing 1A)
- ARID3A (AT-rich interaction domain 3A)
- BTK (Bruton tyrosine kinase)
- LTA (lymphotoxin alpha)
- NFKBIA (NFKB inhibitor alpha)
- SH3BP2 (SH3 domain binding protein 2)
- FAS (Fas cell surface death receptor)
- SPPL2A (signal peptide peptidase like 2A)
- FNIP1 (folliculin interacting protein 1)
- SPNS2 (SPNS lysolipid transporter 2, sphingosine-1-phosphate)
- AKAP13 (A-kinase anchoring protein 13)
- TNFRSF13C (TNF receptor superfamily member 13C)
- LYN (LYN proto-oncogene, Src family tyrosine kinase)
- IGHM (immunoglobulin heavy constant mu)
- BMAL1 (basic helix-loop-helix ARNT like 1)
- CD22 (CD22 molecule)
- SYK (spleen associated tyrosine kinase)
- HAX1 (HCLS1 associated protein X-1)
- ERG (ETS transcription factor ERG)
- NFKB2 (nuclear factor kappa B subunit 2)
- PLCG2 (phospholipase C gamma 2)

Gene list: decreased transitional stage b cell number
reduced number of immature B cells of an intermediate stage between the pre-B cell stage and the mature naive stage; transitional B cells express surface immunoglobulin, and are subject to the process of B cell selection (Mammalian Phenotype Ontology, MP_0008190)
Link: http://www.informatics.jax.org/searches/Phat.cgi?id=MP:0008190
